cellular response to L-arginine
Saccharomyces cerevisiae S288C, Gene Ontology annotations

Any process that results in a change in state or activity of a cell (in terms of movement, secretion, enzyme production, gene expression, etc.) as a result of a L-arginine stimulus.

Identifier: GO:1903577
Parent terms: is a cellular response to amino acid stimulus; is a cellular response to nitrogen compound; is a cellular response to oxygen-containing compound; is a response to L-arginine
Aspect: biological process
Evidence codes: IMP mutant phenotype

Genes annotated directly (2):
- ALY2 (Aly2p): involved in, IMP PMID:32800549
- RSP5 (NEDD4 family E3 ubiquitin-protein ligase): involved in, IMP PMID:32800549
